# NCBP3

Organism: Homo sapiens
Source: Enrichr library huMAP
Set type: proteins that physically interact with the named protein or belong to its complex
Resource: http://proteincomplexes.org/

Genes (9):
C19orf47 DDX39A DDX39B THOC1 THOC2 THOC5 THOC6 THOC7 ZC3H11A
